Organism: Mus musculus
Source: Gene Ontology annotations
Aspect: biological process
Evidence codes: IBA biological aspect of ancestor; IDA direct assay; IEA electronic annotation; IEP expression pattern; ISO sequence orthology; ISS sequence or structural similarity

Genes annotated directly (11):
- Mir21a (microRNA 21a): acts upstream of or within, IEP PMID:24391219
- Sbno2 (strawberry notch 2): involved in, IDA PMID:25903009; IBA; IEA; ISO
- Myb (Myb proto-oncogene, transcription factor): acts upstream of or within, IDA PMID:16162816
- Pid1 (phosphotyrosine interaction domain containing 1): involved in, IDA PMID:19894142
- Selp (selectin, platelet): acts upstream of or within, ISO PMID:9486531
- Cfl1 (cofilin 1, non-muscle): involved in, ISO; IEA
- St3gal6 (ST3 beta-galactoside alpha-2,3-sialyltransferase 6): involved in, ISS; IEA
- Mir155 (microRNA 155): acts upstream of or within, IEP PMID:24391219
- Traf7 (TNF receptor-associated factor 7): acts upstream of or within, IDA PMID:16162816
- Entpd2 (ectonucleoside triphosphate diphosphohydrolase 2): involved in, ISO
- Ptgis (prostaglandin I2 (prostacyclin) synthase): involved in, ISS; IEA

Genes annotated directly: involved in, IEA; ISO (4):
Rela, Phb1, Ptprt, Nfkb1

Genes annotated directly: involved in, IEA (4):
- Actg2 (actin, gamma 2, smooth muscle, enteric)
- Camp (cathelicidin antimicrobial peptide)
- Ccl2 (C-C motif chemokine ligand 2)
- Lcn2 (lipocalin 2)

Further genes annotated to more specific terms (17):
- Gab1 (growth factor receptor bound protein 2-associated protein 1)
- Pik3c3 (phosphatidylinositol 3-kinase catalytic subunit type 3)
- Yap1 (yes-associated protein 1)
- Stat3 (signal transducer and activator of transcription 3)
- Src (src proto-oncogene, non-receptor tyrosine kinase)
- Tut4 (terminal uridylyl transferase 4)
- St18 (suppression of tumorigenicity 18)
- Jak1 (Janus kinase 1)
- Cebpa (CCAAT/enhancer binding protein alpha)
- Il6ra (interleukin 6 receptor, alpha)
- Fer (FER tyrosine kinase)
- Il6st (interleukin 6 signal transducer)
- Socs3 (suppressor of cytokine signaling 3)
- Il6 (interleukin 6)
- Smad4 (SMAD family member 4)
- Spi1 (Spi-1 proto-oncogene)
- Ctr9 (CTR9 homolog, Paf1/RNA polymerase II complex component)

GO term: cellular response to interleukin-6
Any process that results in a change in state or activity of a cell (in terms of movement, secretion, enzyme production, gene expression, etc.) as a result of an interleukin-6 stimulus.
Identifier: GO:0071354
Synonyms: cellular response to IL-6
Parent terms: is a response to interleukin-6; is a cellular response to cytokine stimulus
Child terms with annotated genes: interleukin-6-mediated signaling pathway (17)
